negative regulation of CD4-positive, alpha-beta T cell differentiation
Canis lupus familiaris, Gene Ontology annotations

Any process that stops, prevents, or reduces the frequency, rate, or extent of CD4-positive, alpha-beta T cell differentiation.

Identifier: GO:0043371
Synonyms: down regulation of CD4-positive, alpha beta T cell differentiation; down-regulation of CD4-positive, alpha beta T cell differentiation; downregulation of CD4-positive, alpha beta T cell differentiation; negative regulation of CD4-positive T-cell differentiation; negative regulation of CD4-positive T-lymphocyte differentiation; negative regulation of CD4-positive, alpha beta T lymphocyte differentiation
Parent terms: is a regulation of CD4-positive, alpha-beta T cell differentiation; is a negative regulation of alpha-beta T cell differentiation; is a negative regulation of CD4-positive, alpha-beta T cell activation
Regulates: negatively regulates CD4-positive, alpha-beta T cell differentiation
Child terms with annotated genes: negative regulation of T-helper cell differentiation (13)
Aspect: biological process
Evidence codes: IEA electronic annotation

Genes annotated directly (1):
- HMGB1 (high mobility group box 1): involved in, IEA

Further genes annotated to more specific terms (13):
- ASCL2 (achaete-scute family bHLH transcription factor 2)
- RC3H1 (ring finger and CCCH-type domains 1)
- RC3H2 (ring finger and CCCH-type domains 2)
- ANXA1 (annexin A1)
- LOXL3 (lysyl oxidase like 3)
- JAK3 (Janus kinase 3)
- IL2 (interleukin 2)
- SMAD7 (SMAD family member 7)
- STAT5A (signal transducer and activator of transcription 5A)
- SOCS5 (suppressor of cytokine signaling 5)
- FOXP3 (forkhead box P3)
- CD69 (CD69 molecule)
- TBX21 (T-box transcription factor 21)
